Organism: Escherichia coli K-12 MG1655
Source: iModulonDB, dataset precise1k
Method: independent component analysis of an RNA expression compendium
Expression variance explained: 0.06%

Member genes:
- dicB (b1575): cell division inhibition protein DicB
- yeeT (b2003): CP4-44 prophage; DUF987 domain-containing protein YeeT [Function unknown]
- malE (b4034): maltose ABC transporter periplasmic binding protein [Inorganic ion transport and metabolism]

iModulon: malE OE iModulon
Function: Accounts for malE plasmid overexpression
Category: Uncharacterized
